# canonical glycolysis

Organism: Danio rerio
Source: Gene Ontology annotations
Aspect: biological process
Evidence codes: IBA biological aspect of ancestor

The glycolytic process that begins with the conversion of glucose to glucose-6-phosphate by glucokinase activity. Glycolytic processes are the chemical reactions and pathways resulting in the breakdown of a carbohydrate into pyruvate, with the concomitant production of a small amount of ATP.

Genes annotated directly (2):
- pfklb (phosphofructokinase, liver b): involved in, IBA
- pgam1b (phosphoglycerate mutase 1b): involved in, IBA

Identifier: GO:0061621
Parent terms: is a glucose catabolic process; is a glycolytic process through glucose-6-phosphate
